Organism: Mus musculus
Source: miEAA, GO Annotations indirect mature

microRNAs (14):
- mmu-miR-105
- mmu-miR-138-5p
- mmu-miR-150-5p
- mmu-miR-291a-3p
- mmu-miR-294-3p
- mmu-miR-295-3p
- mmu-miR-302a-3p
- mmu-miR-302b-3p
- mmu-miR-302d-3p
- mmu-miR-3110-5p
- mmu-miR-335-5p
- mmu-miR-3471
- mmu-miR-5125
- mmu-miR-5127

microRNA set: fructose catabolic process (GO:0006001)
